Organism: Caenorhabditis elegans
Source: Alliance of Genome Resources disease annotations
Evidence codes: IEA electronic annotation

Associated genes (1):
- pst-1 (Adenosine 3'-phospho 5'-phosphosulfate transporter 1): implicated via orthology, IEA based on SLC35B2 (Hsa)

Disease: hypomyelinating leukodystrophy 26
A hypomyelinating leukodystrophy characterized by severe psychomotor delay, predominantly involving motor and expressive language development, cerebral and cerebellar atrophy, and corpus callosum hypoplasia that has material basis in homozygous mutation in the SLC35B2 gene on chromosome 6p21.
Identifier: DOID:0070403
Synonyms: Chondrodysplasia with hypomyelinating leukodystrophy; HLD26; Hypomyelinating leukodystrophy 26 with chondrodysplasia
Parent terms: is a autosomal recessive disease; is a hypomyelinating leukodystrophy; is a osteochondrodysplasia
